GO term: neurotrophin binding
Species: Rattus norvegicus
Database: Gene Ontology annotations
Description: Binding to a neurotrophin, any of a family of growth factors that prevent apoptosis in neurons and promote nerve growth.
Identifier: GO:0043121
Synonyms: neurotrophic factor binding
Parent terms: is a growth factor binding
Child terms with annotated genes: brain-derived neurotrophic factor binding (5); nerve growth factor binding (9)
Aspect: molecular function
Evidence codes: IBA biological aspect of ancestor; IDA direct assay; IPI physical interaction; ISO sequence orthology; ISS sequence or structural similarity

Genes annotated directly (4):
- Ngfr (nerve growth factor receptor): enables, IPI with RGD:732368 PMID:18596692
- Ntrk2 (neurotrophic receptor tyrosine kinase 2): enables, IDA PMID:1645620; ISS; ISO
- Ntrk3 (neurotrophic receptor tyrosine kinase 3): enables, IBA
- Ntrk1 (neurotrophic receptor tyrosine kinase 1): enables, IBA

Further genes annotated to more specific terms (9):
A2m, Fstl4, Furin, Hap1, Nradd, Ntf3, Pcsk6, Pzp2, Sort1
